microRNA: gga-miR-1580
Species: Gallus gallus
Database: miRDB v6.0
Method: targets predicted by MirTarget, scored from 50 to 100; a score above 80 is most likely real

Predicted targets, score 80 to 90 (38):
- SLC31A1 (solute carrier family 31 member 1)
- ELOVL6 (ELOVL fatty acid elongase 6)
- FAM162B (family with sequence similarity 162 member B)
- PREPL (prolyl endopeptidase-like)
- PRKD3 (protein kinase D3)
- DZIP1 (DAZ interacting zinc finger protein 1)
- SYNE3 (spectrin repeat containing nuclear envelope family member)
- LOC419171 (family with sequence similarity 83, member D)
- PTPRE (protein tyrosine phosphatase, receptor type E)
- PRPSAP2 (phosphoribosyl pyrophosphate synthetase associated protein 2)
- PROX1 (prospero homeobox 1)
- MAPK12 (mitogen-activated protein kinase 12)
- TNPO1 (transportin 1)
- USP45 (ubiquitin specific peptidase 45)
- TBL1XR1 (transducin beta like 1X receptor 1)
- ABRAXAS2 (abraxas 2, BRISC complex subunit)
- MTMR2 (myotubularin related protein 2)
- ITPRIP (inositol 1,4,5-trisphosphate receptor interacting protein)
- PABPC4 (poly(A) binding protein cytoplasmic 4)
- CGNL1 (cingulin like 1)
- LRRN1 (leucine rich repeat neuronal 1)
- CACNA1D (calcium voltage-gated channel subunit alpha1 D)
- SMARCA2 (SWI/SNF related, matrix associated, actin dependent regulator of chromatin, subfamily a, member 2)
- CLCC1 (chloride channel CLIC like 1)
- CAMK1D (calcium/calmodulin dependent protein kinase ID)
- DUSP27 (dual specificity phosphatase 27 (putative))
- UBFD1 (ubiquitin family domain containing 1)
- USP15 (ubiquitin specific peptidase 15)
- CNTN2 (contactin 2)
- PCDH10 (protocadherin 10)
- EPHX1L (epoxide hydrolase 1 like)
- RREB1 (ras responsive element binding protein 1)
- UBA3 (ubiquitin like modifier activating enzyme 3)
- C16orf52 (C16orf52 homolog)
- SNX16 (sorting nexin 16)
- PEDS1 (plasmanylethanolamine desaturase 1)
- BPTF (bromodomain PHD finger transcription factor)
- MYBL1 (MYB proto-oncogene like 1)

Predicted targets, score 90 to 100 (24):
RBPJ, PITPNM2, MYD88, MPP1, ZDHHC6, EVA1A, SYT2, ST8SIA5, HIF1A, SIM2, SCN8A, HIPK3, CEP85, CRISPLD1, RECQL5, FBN1, RHOA, HCN2, CALR3, BEND4, HMG20A, STMN4, EIF3A, RIMS2

Transcript models since retired from RefSeq, score 80 or more (33):
- XM_004936967
- XM_004941933
- XM_004949031
- XM_015274753
- XM_015274758
- XM_015275602
- XM_015275840
- XM_015277834
- XM_015278008
- XM_015278901
- XM_015278902
- XM_015282378
- XM_015282737
- XM_015283147
- XM_015283174
- XM_015283621
- XM_015285709
- XM_015287262
- XM_015287266
- XM_015288711
- XM_015288712
- XM_015288734
- XM_015289041
- XM_015289042
- XM_015289044
- XM_015293232
- XM_015293641
- XM_015296771
- XM_015300025
- XM_015300258
- XM_015300259
- XM_413790
- XM_429808
